Organism: Mus musculus
Source: Enrichr library Allen Brain Atlas 10x scRNA 2021
Set type: marker genes of a cell type
Resource: https://portal.brain-map.org/

Up-regulated or higher (129):
Cstf2, Dip2a, Paip2b, Cnst, Pde1b, Dyrk1a, Vegfb, Fam163b, Mphosph9, Chst11, Mboat2, Cldnd1, Rufy1, Igfbp5, Zfyve28, Phtf2, Tmem158, Fam124a, Slc38a2, Cd164, Antxr1, Cep112, Galnt10, Rgs20, Kantr,
Mark1, Svil, Zdhhc17, Cdc27, Hmgcll1, Rspo3, Dlg3, Glt1d1, Zmiz2, Asic1, Iqgap1, Tmem151b, Camk1, Rrbp1, Stt3b, Osbpl10, Focad, Rnf130, Cdipt, Gng12, Nbr1, Lysmd2, Papss1, Fam3c, Rims4,
Znrf1, Tmem243, Adk, Rnf24, Grk2, N4bp2l1, Irf2bpl, Glra2, Ddhd1, Ldaf1, Nhsl2, Rab3gap2, Hsdl1, Ttc9, Neurl1b, Gcc2, Smim45, Slc20a1, Arrb1, Nipal3, Bcl2l1, Ndn, Brd2, Pla2g4e, Fbxl19,
Cdadc1, Tmed8, Cadm4, B3glct, Acat2, Xiap, Tmod1, Ufl1, Klhl24, P4ha1, Rcn2, Cspp1, Shoc2, Tollip, Eml4, Pithd1, Snrpd1, Glmn, 4930590L20Rik, Chga, Ptger3, Mmp24, Cd99l2, Ift57, Omg,
Tpbg, Scg3, Rptor, Map3k10, Snx9, Hipk2, Pkib, Mitf, Tmem35a, Hnrnpll, Inpp4b, Smad1, Shisal1, Sipa1l2, Fbxl7, Dlg5, Prkaa2, Cyb5a, Hivep1, Gfra4, Cdh18, Dpm3, Cfap418, Snx5, Cckbr,
Kif13a, Mpv17l, Meis3, Ndufaf4

Down-regulated or lower (7):
Cacna2d3, Camk2n1, Fgf13, Kctd16, Sntg1, Tcf4, Zeb2

Gene set: Mouse 349 L6b CTX
